Organism: Homo sapiens
Source: Harmonizome
Biomolecular interactions between metabolites and proteins, such as processing enzymes, curated from literature

Homo-L-arginine: NOS3
trans-5,6-Dihydro-5,6-dihydroxy-7,12-dimethylbenz[a]anthracene: EPHX1
  A phenanthrene that has formula C20H18O2. (Chemical Entities of Biological Interest Ontology, CHEBI_82593)
2-Methyl-1-hydroxybutyl-ThPP: BCKDHA, BCKDHB
  A thiamine phosphate that has formula C17H29N4O8P2S. (Chemical Entities of Biological Interest Ontology, CHEBI_80223)
Formamidopyrimidine nucleoside triphosphate: GCH1
  A pyrimidine ribonucleoside 5'-triphosphate that has formula C10H18N5O15P3. (Chemical Entities of Biological Interest Ontology, CHEBI_27985)
Tamoxifen N-oxide: FMO1, FMO2, FMO3, FMO4, FMO5
  An N-oxide derived from tamoxifen. (Chemical Entities of Biological Interest Ontology, CHEBI_63825)
(R)-3-Hydroxy-tetradecanoic acid: FASN
  A C14, long-chain hydroxy fatty acid which plays an intermediate role in fatty acid biosynthesis. (Chemical Entities of Biological Interest Ontology, CHEBI_42539)
Pyridine: QPRT
  An azaarene comprising a benzene core in which one -CH group is replaced by a nitrogen atom. It is the parent compound of the class pyridines. (Chemical Entities of Biological Interest Ontology, CHEBI_16227)
Itaconyl-CoA: SUCLA2, SUCLG1, SUCLG2
  The S-itaconyl derivative of coenzyme A. (Chemical Entities of Biological Interest Ontology, CHEBI_15528)
3-Hydroxy-2,6-dimethyl-5-methylene-heptanoyl-CoA: ECHS1, EHHADH, HADHA
  A polyol that has formula C31H52N7O18P3S. (Chemical Entities of Biological Interest Ontology, CHEBI_29478)
Ramipril: ACE, BCHE, SLC15A1, SLC15A2
  A dipeptide that is the prodrug for ramiprilat, the active metabolite obtained by hydrolysis of the ethyl ester group. An angiotensin-converting enzyme (ACE) inhibitor, used to treat high blood pressure and congestive heart failure. (Chemical Entities of Biological Interest Ontology, CHEBI_8774)
2-Polyprenyl-3-methyl-5-hydroxy-6-methoxy-1,4-benzoquinone: COQ3, COQ7
(25R)-3alpha,7alpha-Dihydroxy-5beta-cholestanoyl-CoA: AMACR, SLC27A5
  An organic molecule that has formula C48H80N7O19P3S. (Chemical Entities of Biological Interest Ontology, CHEBI_81018)
2-(3-Carboxy-3-(methylammonio)propyl)-L-histidine: DPH5
  An ammonium ion that is a derivative of L-histidine having a 3-carboxy-3-(methylammonio)propyl group at the 2-position on the imidazole ring. (Chemical Entities of Biological Interest Ontology, CHEBI_16475)
2,5-Diaminopyrimidine nucleoside triphosphate: GCH1
Chenodeoxyglycocholoyl-CoA: ACAA1, ACAA2, BAAT, HADHB
Glutaryl-CoA: DLD, DLST, GCDH, OGDH, OGDHL
  An omega-carboxyacyl-CoA that results from the formal condensation of the thiol group of coenzyme A with one of the carboxy groups of glutaric acid. (Chemical Entities of Biological Interest Ontology, CHEBI_15524)
Sedoheptulose 1,7-bisphosphate: ALDOA, ALDOB, ALDOC
  A sedoheptulose derivative that has formula C7H16O13P2. (Chemical Entities of Biological Interest Ontology, CHEBI_17969)
Hydroxyurea: CYP2D6, RRM1
  A member of the class of ureas that is urea in which one of the hydrogens is replaced by a hydroxy group. An antineoplastic used in the treatment of chronic myeloid leukaemia as well as for sickle-cell disease. (Chemical Entities of Biological Interest Ontology, CHEBI_44423)
Galactose 1-phosphate: GALK1, GALK2, GALT
3a,7a-Dihydroxy-5b-cholest-24-enoyl-CoA: ACAD8, ACOX2, HSD17B4
Hydralazine: AOC3, CYP3A4, P4HA1
  The 1-hydrazino derivative of phthalazine; a direct-acting vasodilator that is used as an antihypertensive agent. (Chemical Entities of Biological Interest Ontology, CHEBI_5775)
2-Oxo-4-methylthiobutanoic acid: ADI1, KYAT1, KYAT3, IL4I1, TAT
Cervonyl coenzyme A: ACAA1, ACOT1, ACOT2, ACOT4, ACOT7
Dihydroxyacetone Phosphate Acyl Ester: GNPAT
  A glycerone 3-phosphate having an unspecified O-acyl substituent at the 1-position. (Chemical Entities of Biological Interest Ontology, CHEBI_15835)
5-Methyl-3-oxo-4-hexenoyl-CoA: HADH
  An organic molecule that has formula C28H44N7O18P3S. (Chemical Entities of Biological Interest Ontology, CHEBI_80514)
L-Glutamic gamma-semialdehyde: ALDH18A1, ALDH4A1, OAT
4-Coumaryl alcohol: EPX, LPO, MPO, PRDX6
Thiamine: PHPT1, SLC19A2, THTPA, TKT, TPK1
Cytidine 2'-phosphate: CNP
  A cytidine phosphate compound having the phosphate group at the 2'-position. (Chemical Entities of Biological Interest Ontology, CHEBI_28507)
heparan sulfate alpha-D-glucosaminide: HGSNAT
  A heparan sulfate having an alpha-D-glucosaminyl residue at the non-reducing end. The heparan sulfate part consists of a variably sulfated repeating disaccharide unit. (Chemical Entities of Biological Interest Ontology, CHEBI_18137)

Collection: HMDB Metabolites of Enzymes
